GO term: placental growth factor receptor activity
Species: Bos taurus
Database: Gene Ontology annotations
Description: Combining with placental growth factor (PlGF) receptor ligand and transmitting the signal across the plasma membrane to initiate a change in cell activity.
Identifier: GO:0036332
Synonyms: placental growth factor-activated receptor activity; PlGF-activated receptor activity
Parent terms: is a transmembrane receptor protein tyrosine kinase activity
Aspect: molecular function
Evidence codes: IEA electronic annotation

Genes annotated directly (1):
- FLT1 (fms related receptor tyrosine kinase 1): enables, IEA
